pCC neuron
Drosophila melanogaster, Alliance of Genome Resources curated wild-type expression

Interneuron that is born from the first GMC to bud from neuroblast NB1-1 (GMC1-1a) and is part of the Notch ON hemilineage (Skeath and Doe, 1998). Its large, round cell body is located just posterior, medial and ventral to its sibling, the MN-DA1 (aCC) motor neuron (FBbt:00001447). It extends a neurite anteriorly along one of the longitudinal fascicles (Doe et al., 1988). It expresses even-skipped (Manning et al., 2012).

Identifier: FBbt:00001448
Synonyms: posterior corner cell; sibling of aCC
Parent terms: is a lineage NB1-1 primary interneuron; is a Notch ON hemilineage primary neuron

Genes expressed here (16):
- acj6 (abnormal chemosensory jump 6): (embryonic stage, transcript expression) PMID:1673230
- Alh (Alhambra): (embryonic stage 15, immunohistochemistry) PMID:11165485; (embryonic stage 17, immunohistochemistry) PMID:11165485; 2 more
- ChAT (Choline acetyltransferase): (larval stage, in situ reporter) PMID:25732830
- cno (canoe): (dorsal closure stage, immunohistochemistry) PMID:22815517; (embryonic stage 12, immunohistochemistry) PMID:22815517; 4 more
- eve (even skipped): (embryonic stage 11, immunohistochemistry) PMID:11566109; (embryonic stage, in situ reporter) PMID:14624243; 28 more
- Fas2 (Fasciclin 2): (embryonic stage 12, immunohistochemistry) PMID:1913818; (embryonic stage 12, in situ reporter) PMID:1913818
- ftz (fushi tarazu): (embryonic stage 15, in situ reporter) PMID:20040486; (embryonic stage 11, immunohistochemistry) PMID:2892267; 3 more
- Hey (Hairy/E(spl)-related with YRPW motif): (embryonic stage 11, immunohistochemistry) PMID:20040486; (embryonic stage 12, immunohistochemistry) PMID:20040486; 1 more
- hig (hikaru genki): (embryonic stage 14, RNA in situ) PMID:8461133
- orb2 (orb2): (embryonic stage 16, immunohistochemistry) PMID:21900268
- per (period): (embryonic stage 16, in situ reporter) PMID:20558325; (embryonic stage 17, in situ reporter) PMID:20558325
- Ptp99A (Protein tyrosine phosphatase 99A): (embryonic stage 12, RNA in situ) PMID:1657401; (embryonic stage 12, immunohistochemistry) PMID:1657401
- ringer (ringmaker): (embryonic stage 15, immunohistochemistry) PMID:27422099; (embryonic stage 16, immunohistochemistry) PMID:27422099; 1 more
- robo1 (roundabout 1): (embryonic stage 16, immunohistochemistry) PMID:9458045; (dorsal closure stage, immunohistochemistry) PMID:9458045; 4 more
- side-VIII (sidestep VIII): (embryonic stage 16, RNA in situ) PMID:28829740
- vnd (ventral nervous system defective): (embryonic stage 11, immunohistochemistry) PMID:9832511; (embryonic stage 12, immunohistochemistry) PMID:14973280
